Organism: Mus musculus
Source: Enrichr library KOMP2 Mouse Phenotypes 2022
Set type: genes associated with a phenotype
Resource: https://www.mousephenotype.org/

Genes (170):
Abcc2, Abcg8, Aco1, Acot2, Adgrf5, Adgrl4, Anapc7, Ankrd13c, Ap2a1, Ap4e1, Aplp2, Arhgap26, Arl6ip1, Aspg, Aspn, Asxl1, Atl2, Atp13a3, Atp6v1b2, Atp8b1, Bag1, Bola2, Btf3, Cab39l, Capza1,
Cblif, Ccdc57, Ccdc59, Cd276, Cdkn1b, Cep43, Chp1, Clcnkb, Clptm1, Col11a2, Col4a5, Cp, Crlf3, Cuedc1, Cybb, Dhx15, Diaph3, Dlec1, Dmd, Dnaja4, Dnajc13, Dnajc7, Dnm2, Dusp26, Eid2b,
Eif2b5, Epb41, Eps15, F2, Fam135a, Fam24b, Fbxo10, Fbxo11, Fbxo36, Fbxo5, Fcer1g, Fto, Gde1, Gimap6, Gkn2, Glra2, Gna11, Gpr146, Gtpbp10, Gtpbp4, Gzf1, Hagh, Hemgn, Hsd17b1, Idh2,
Il2ra, Ints3, Ints8, Kat14, Katnal1, Kcne2, Kctd1, Lhcgr, Lyplal1, Man2a1, Mat2a, Mccc2, Mcmbp, Mdk, Med25, Mlx, Mon1b, Mta1, Mtmr3, Myl12b, Myl2, Nemp1, Ninl, Nr1h4, P2rx4,
Pacsin2, Paip1, Pcdhb10, Pepd, Plekhm2, Ppp3ca, Prkab1, Prpf39, Ptgis, Ptp4a2, R3hcc1l, Rab10, Rab11b, Rab5a, Rcc2, Rev3l, Rgl1, Rhd, Rnaseh2a, Rnf10, Zfp36, Rusc1, Scarb2, Septin14, Septin8,
Sesn3, Setd6, Slc15a3, Slc25a21, Slfn14, Smarce1, Snx13, Snx5, Spred2, Sptb, Sqstm1, Srprb, St18, St7, Stat1, Stk39, Stradb, Stx2, Susd1, Syne2, Tbc1d9b, Tdp1, Tenm1, Tex2, Tfrc,
Timp2, Tmem9b, Tmprss6, Tpcn1, Traf3ip3, Trnt1, Trpm6, Trub1, Tspan32, Ttyh3, Txnl1, Ubac1, Uhrf1, Usp12, Usp2, Usp31, Wdr41, Xrcc3, Zmynd8, Zswim1

Gene list: Decreased Mean Corpuscular Volume (MP:0002591)
